Organism: Danio rerio
Source: FishEnrichr library Phenotype GeneRIF Predicted zscore
Set type: genes predicted for the term from their co-expression with genes already linked to it

Genes (96):
pcsk5a fbl actl6a crabp2b elavl1a sox21a atoh1a nkx2.7 nkx6-1 efnb2b sae1 fzd7a cxcl12b id1 cdx4 snu13b otpb pax2a hdac1 otol1a apela sfrp1a hoxd4a pes1 six3b
gbx2 slc17a8 fezf2 gsc dla tfap2c ccndx boc ybx1 nog1 her8a naca ssrp1a arf1 rbm24a sp9 bms1 fgf10a myf5 rpl36 znf503 fzd7b meox1 dpy30 gpc4
dlx5a gar1 olig4 gfi1aa etv4 wls rax ajuba lfng selenoh metap2b rbmx cdh2 bmp2b hspb1 isl2a six1b smo yap1 ccnd1 lhx5 dbx1b sox2 wnt5b pcdh18b
ewsr1a dlx3b rps19 hes6 atp2b1a dld ism1 nop10 tmc2a s100s tfap2a hes3 ascl1b sox11a tp63 alcamb neurog1 smarca4a sec31a vangl2 cdkn1ca

Gene list: epibranchial placode
